microRNA set: GLRX
Species: Homo sapiens
Database: miEAA, NPInter mature

microRNAs (5):
- hsa-miR-4644
- hsa-miR-708-3p
- hsa-miR-3139
- hsa-miR-28-3p
- hsa-miR-877-3p
